Structure: nephric duct of male, rest of
Species: Mus musculus
Database: Alliance of Genome Resources curated wild-type expression
Identifier: EMAPA:29173
Parent terms: part of nephric duct of male
Aspect: anatomical structure

Genes expressed here (92):
- Ace2 (angiotensin converting enzyme 2): (TS21, RNA in situ)
- Ackr3 (atypical chemokine receptor 3): (TS21, RNA in situ)
- Adam12 (ADAM metallopeptidase domain 12): (TS21, RNA in situ)
- Aff3 (AF4/FMR2 family, member 3): (TS21, RNA in situ)
- Aldh1a2 (aldehyde dehydrogenase family 1, subfamily A2): (TS21, RNA in situ)
- Apcdd1 (adenomatosis polyposis coli down-regulated 1): (TS21, RNA in situ)
- Bacc1 (BPTF associated chromatin complex component 1): (TS21, RNA in situ)
- Calcb (calcitonin-related polypeptide, beta): (TS21, RNA in situ)
- Canx (calnexin): (TS21, RNA in situ)
- Cdh11 (cadherin 11): (TS21, RNA in situ)
- Cdkn1a (cyclin dependent kinase inhibitor 1A): (TS21, RNA in situ)
- Clp1 (CLP1, cleavage and polyadenylation factor I subunit): (TS20, RNA in situ)
- Cltrn (collectrin, amino acid transport regulator): (TS21, RNA in situ)
- Col23a1 (collagen, type XXIII, alpha 1): (TS21, RNA in situ)
- Col3a1 (collagen, type III, alpha 1): (TS21, RNA in situ)
- Crip2 (cysteine rich protein 2): (TS23, RNA in situ)
- Cthrc1 (collagen triple helix repeat containing 1): (TS20, RNA in situ)
- Ddr2 (discoidin domain receptor family, member 2): (TS21, RNA in situ)
- Dnajc15 (DnaJ heat shock protein family (Hsp40) member C15): (TS21, RNA in situ)
- Dnmt3a (DNA methyltransferase 3A): (TS22, RNA in situ)
- Dnmt3b (DNA methyltransferase 3B): (TS22, RNA in situ); (TS23, RNA in situ)
- Efna1 (ephrin A1): (TS21, RNA in situ)
- Egfl6 (EGF-like-domain, multiple 6): (TS21, RNA in situ)
- Egr1 (early growth response 1): (TS21, RNA in situ)
- Enc1 (ectodermal-neural cortex 1): (TS21, RNA in situ)
- Enpep (glutamyl aminopeptidase): (TS21, RNA in situ)
- Entpd5 (ectonucleoside triphosphate diphosphohydrolase 5): (TS21, RNA in situ)
- Exo1 (exonuclease 1): (TS21, RNA in situ)
- Gata2 (GATA binding protein 2): (TS23, RNA in situ)
- Gata3 (GATA binding protein 3): (TS23, RNA in situ)
- Gng2 (guanine nucleotide binding protein (G protein), gamma 2): (TS21, RNA in situ)
- Hoxa10 (homeobox A10): (TS20, RNA in situ)
- Hoxb8 (homeobox B8): (TS23, RNA in situ)
- Hs3st3b1 (heparan sulfate (glucosamine) 3-O-sulfotransferase 3B1): (TS21, RNA in situ)
- Ide (insulin degrading enzyme): (TS21, RNA in situ)
- Igfbp2 (insulin-like growth factor binding protein 2): (TS21, RNA in situ)
- Itga4 (integrin alpha 4): (TS21, RNA in situ)
- Itga9 (integrin alpha 9): (TS21, RNA in situ)
- Itih5 (inter-alpha-trypsin inhibitor, heavy chain 5): (TS21, RNA in situ)
- Kif5c (kinesin family member 5C): (TS21, RNA in situ)
- Lama1 (laminin, alpha 1): (TS20, RNA in situ)
- Lamb1 (laminin B1): (TS20, RNA in situ)
- Lgals1 (lectin, galactose binding, soluble 1): (TS21, RNA in situ)
- Lix1l (Lix1-like): (TS21, RNA in situ)
- Ltbp1 (latent transforming growth factor beta binding protein 1): (TS21, RNA in situ)
- Mbd2 (methyl-CpG binding domain protein 2): (TS23, RNA in situ); (TS22, RNA in situ)
- Mbtps1 (membrane-bound transcription factor peptidase, site 1): (TS21, RNA in situ)
- Meg3 (maternally expressed 3): (TS21, RNA in situ)
- Meiob (meiosis specific with OB domains): (TS21, RNA in situ)
- Meis1 (Meis homeobox 1): (TS23, RNA in situ)
- Mfap4 (microfibrillar-associated protein 4): (TS21, RNA in situ)
- Mrpl52 (mitochondrial ribosomal protein L52): (TS21, RNA in situ)
- Msx2 (msh homeobox 2): (TS21, RNA in situ)
- Mybpc1 (myosin binding protein C, slow-type): (TS21, RNA in situ)
- Myo15b (myosin XVB): (TS21, RNA in situ)
- Ndrg2 (N-myc downstream regulated gene 2): (TS23, RNA in situ)
- Nfib (nuclear factor I/B): (TS23, RNA in situ)
- Niban1 (niban apoptosis regulator 1): (TS21, RNA in situ)
- Nphp1 (nephronophthisis 1 (juvenile) homolog (human)): (TS21, RNA in situ)
- Nr2f2 (nuclear receptor subfamily 2, group F, member 2): (TS21, RNA in situ)
- Nts (neurotensin): (TS21, RNA in situ)
- Ofd1 (OFD1, centriole and centriolar satellite protein): (TS21, RNA in situ)
- Pbx2 (pre B cell leukemia homeobox 2): (TS21, RNA in situ)
- Pcnt (pericentrin (kendrin)): (TS20, RNA in situ)
- Pdgfra (platelet derived growth factor receptor, alpha polypeptide): (TS21, RNA in situ)
- Pid1 (phosphotyrosine interaction domain containing 1): (TS21, RNA in situ)
- Prdm1 (PR domain containing 1, with ZNF domain): (TS21, RNA in situ)
- Prickle2 (prickle planar cell polarity protein 2): (TS21, RNA in situ)
- Psme3 (proteaseome (prosome, macropain) activator subunit 3 (PA28 gamma, Ki)): (TS21, RNA in situ)
- Rtn4 (reticulon 4): (TS23, RNA in situ)
- S1pr3 (sphingosine-1-phosphate receptor 3): (TS21, RNA in situ)
- Satb1 (special AT-rich sequence binding protein 1): (TS23, RNA in situ)
- Sema5a (sema domain, seven thrombospondin repeats (type 1 and type 1-like), transmembrane domain (TM) and short cytoplasmic domain, (semaphorin) 5A): (TS21, RNA in situ)
- Shh (sonic hedgehog signaling molecule): (TS20, RNA in situ)
- Six6 (sine oculis-related homeobox 6): (TS23, RNA in situ)
- Slc3a1 (solute carrier family 3, member 1): (TS21, RNA in situ)
- Slc6a20b (solute carrier family 6 (neurotransmitter transporter), member 20B): (TS21, RNA in situ)
- Smoc2 (SPARC related modular calcium binding 2): (TS21, RNA in situ)
- Sparc (secreted acidic cysteine rich glycoprotein): (TS20, RNA in situ)
- Spdya (speedy/RINGO cell cycle regulator family, member A): (TS22, RNA in situ); (TS23, RNA in situ)
- Spint2 (serine protease inhibitor, Kunitz type 2): (TS20, RNA in situ)
- Stc1 (stanniocalcin 1): (TS21, RNA in situ)
- Tcf7 (transcription factor 7, T cell specific): (TS23, RNA in situ)
- Tdrkh (tudor and KH domain containing protein): (TS21, RNA in situ)
- Tgfbi (transforming growth factor, beta induced): (TS21, RNA in situ)
- Tmem100 (transmembrane protein 100): (TS21, RNA in situ)
- Tmem147 (transmembrane protein 147): (TS21, RNA in situ)
- Tshz3 (teashirt zinc finger family member 3): (TS21, RNA in situ)
- Usf1 (upstream transcription factor 1): (TS23, RNA in situ)
- Wnt4 (WNT family member 4): (TS21, RNA in situ)
- Wnt5a (WNT family member 5A): (TS21, RNA in situ)
- Wnt7b (WNT family member 7B): (TS20, RNA in situ); (TS21, RNA in situ)
